Organism: Homo sapiens
Source: RegNetwork

Targets (204):
ACAN, ACTC1, ADAMTS5, ADIRF, ADORA1, AFP, ALOX5AP, ANK1, ANKRD30BL, AOPEP, ARHGAP24, ARHGAP27, ARHGAP9, ARHGEF7, ARMH3, ASCL1, ATP13A4, AUTS2, B3GALT2, BIN1, BIN2, C5orf46, CACNA1E, CACNG1, CARD8,
CCDC190, CCDC50, CCND1, CD79A, CD82, CDC25A, CDH11, CDH15, CDK15, CDK6, CDX2, CEACAM1, CEACAM21, CGA, CHI3L1, CHRNA1, CITED2, CKM, CLTC, COMP, CRTAM, CRYAB, CXCR3, CYTIP, DDR2,
DENND1C, DHX8, DKK1, DMBT1, DMPK, DOK7, EBF3, EBI3, EPS8, ETFB, EVL, FANCA, FGF4, FMNL1, FMOD, FNDC5, GAS7, GATA2, GATA4, GATA6, GDF3, GFRA1, GNPDA2, GPR18, GPR183,
GPR65, GRAMD2B, GRB14, GRIA1, HLA-DPA1, HLA-DPB1, HOXC5, HOXC6, HSPB2, HSPB3, HTRA1, ICOS, ID1, IL21R, IL23R, IL2RG, IL7, IP6K3, IPCEF1, ISLR, ITGA11, ITGA7, ITGB4, JCHAIN, KATNAL1,
KCNJ6, KCNK2, KDR, KISS1, KLF2, L1TD1, LAMA2, LAMB1, LAMP1, LCK, LITAF, LNPK, LRPPRC, LSR, LXN, LYPD6B, LZTS1, MAB21L1, MEF2C, MMP19, MTF2, MYBPH, MYL1, MYL2, MYL4,
MYO3B, MYOG, NCAM1, NCKAP1L, NEB, NLE1, NME1, NNMT, NOD2, NODAL, NTMT2, NUDT1, NXF3, OTX2, P2RY8, PACSIN1, PADI2, PARVG, PFN2, PIK3R5, PLEK, PLEKHA6, PMF1, POSTN, POU5F1,
PPFIA4, PPM1K, PPP1R14B, PRRX1, PRUNE2, PSORS1C3, PTGIR, PTPN22, PTPRB, PTPRE, RASAL3, RDH5, REST, RND3, ROCK1P1, RPS4X, RTN2, RUFY3, SAMSN1, SASH3, SCIMP, SEMA6A, SEMA7A, SERPINE2, SFRP2,
SGPP2, SHD, SHOX, SIRPB1, SNX20, SOX1, SRL, ST8SIA2, STAC3, STAP1, TAGLN, TAMALIN, TBX15, TCF7L1, TESPA1, TFEC, TGFBI, TMEM119, TMEM255B, TMT1B, TNS1, TWIST2, TYROBP, UNC45B, VIT,
WIPF1, YES1, ZBP1, ZMYND8

Regulator: NANOG (Nanog homeobox)
